cytosolic calcium levels decreased
Caenorhabditis elegans, WormBase phenotype annotations

Cells exhibit a lower level of calcium in the cytosol, compared to controls.

Identifier: WBPhenotype:0002618
Parent terms: is a cellular calcium level abnormal

Genes whose perturbation gives this phenotype (1):
- ced-9 (Apoptosis regulator ced-9): (allele) WBPaper00041673
